Organism: Mus musculus
Source: Gene Ontology annotations
Aspect: cellular component
Evidence codes: EXP inferred from experiment; IBA biological aspect of ancestor; IDA direct assay; IEA electronic annotation; ISO sequence orthology; ISS sequence or structural similarity; TAS traceable author statement

Genes annotated directly (33):
- Terb1 (telomere repeat binding bouquet formation protein 1): located in, IDA PMID:26548954; IEA
- Tmx4 (thioredoxin-related transmembrane protein 4): located in, IDA PMID:31142202; IEA
- Lemd2 (LEM domain containing 2): located in, EXP PMID:16339967; EXP PMID:17062158; ISO; IEA
- Arl6ip6 (ADP-ribosylation factor-like 6 interacting protein 6): located in, IDA PMID:31142202; IEA
- Atp1b4 (ATPase Na+/K+ transporting, beta 4 polypeptide): is active in, IBA | located in, ISS; IEA; ISO
- Nemp1: located in, EXP PMID:25946333; IEA
- Tmem120a (transmembrane protein 120A): is active in, IBA | located in, IDA PMID:20091084; ISS; IEA
- Rnf13 (ring finger protein 13): located in, EXP PMID:20230530; IEA
- Sun5 (Sad1 and UNC84 domain containing 5): located in, EXP PMID:21159740; EXP PMID:25775128; EXP PMID:28945193; EXP PMID:29298896; 2 more
- Dpy19l2 (dpy-19 like 2): is active in, IBA | located in, IDA (part of sperm) PMID:22764053; IDA PMID:34471926; IEA
- Nrm: located in, TAS PMID:11591818; EXP PMID:28600179; IEA
- Lmnb1 (lamin B1): located in, IDA PMID:25123547
- P2rx6 (purinergic receptor P2X, ligand-gated ion channel, 6): located in, EXP PMID:25874565; IEA
- Ern1 (endoplasmic reticulum to nucleus signalling 1): located in, IDA PMID:11850408
- Tmem43 (transmembrane protein 43): is active in, IBA | located in, IDA PMID:18230648; IEA
- Sun2 (Sad1 and UNC84 domain containing 2): located in, IDA PMID:19933576; IEA; ISO
- Slc75a1 (solute carrier family 75 member 1): located in, IDA PMID:31142202; IEA
- Sun1 (Sad1 and UNC84 domain containing 1): located in, IDA PMID:16380439; EXP PMID:17724119; EXP PMID:19874786; EXP PMID:23348741; 2 more
- Emd (emerin): is active in, IBA | located in, TAS PMID:11591818; ISS; IEA; ISO
- Tm7sf2 (transmembrane 7 superfamily member 2): is active in, IBA
- Tmpo (thymopoietin): located in, ISO; IEA
- Majin (membrane anchored junction protein): is active in, IBA | located in, IDA PMID:26548954; IEA
- Lbr (lamin B receptor): is active in, IBA; IEA; ISO | located in, TAS PMID:11591818; EXP PMID:18785926; IEA
- Sirt1 (sirtuin 1): is active in, IBA | located in, ISS; IEA; ISO
- Ptgs2 (prostaglandin-endoperoxide synthase 2): located in, IDA PMID:9545330; IEA; ISO
- Itpr1 (inositol 1,4,5-trisphosphate receptor 1): located in, IDA PMID:16014380
- Plpp6 (phospholipid phosphatase 6): located in, ISS; IEA
- Nemp2: located in, ISS; IEA
- Tra2b (transformer 2 beta): located in, IDA (part of retinal rod cell; part of retina) PMID:23932931
- Terb2 (telomere repeat binding bouquet formation protein 2): is active in, IBA | located in, IDA PMID:26548954; IEA
- Tmem201 (transmembrane protein 201): located in, IEA; ISS; ISO
- Fam209 (family with sequence similarity 209): located in, IDA PMID:34471926; IEA
- Tmem120b (transmembrane protein 120B): is active in, IBA | located in, IDA PMID:26024229; IEA

Genes annotated directly: located in, ISO (5):
- Cav2 (caveolin 2)
- Grm5 (glutamate receptor, metabotropic 5)
- Ifi27 (interferon, alpha-inducible protein 27)
- Ifi27l2b (interferon, alpha-inducible protein 27 like 2B)
- Psen2 (presenilin 2)

Genes annotated directly: located in, IEA; ISO (6):
Smad3, Tor1aip1, Smad1, Ifi27l2a, Ghrhr, Lemd3

Genes annotated directly: located in, ISS; IEA; ISO (6):
- Zmpste24 (zinc metallopeptidase, STE24)
- Kcnh1 (potassium voltage-gated channel, subfamily H (eag-related), member 1)
- Nutf2 (nuclear transport factor 2)
- Unc50 (unc-50 homolog)
- Iffo1 (intermediate filament family orphan 1)
- Sigmar1 (sigma non-opioid intracellular receptor 1)

Genes annotated directly: located in, IEA (4):
Fam169a, Lrpprc, Spag4, Sun3

GO term: nuclear inner membrane
The inner, i.e. lumen-facing, lipid bilayer of the nuclear envelope.
Identifier: GO:0005637
Synonyms: inner nuclear membrane; nucleus inner membrane
Parent terms: is a organelle inner membrane; is a nuclear membrane
